Organism: Homo sapiens
Source: miEAA, miRTarBase mature

microRNAs (21):
hsa-miR-302d-5p, hsa-miR-1302, hsa-miR-4298, hsa-miR-6890-3p, hsa-miR-6824-3p, hsa-miR-6764-3p, hsa-miR-216b-3p, hsa-miR-619-5p, hsa-miR-330-5p, hsa-miR-342-3p, hsa-miR-3192-5p, hsa-miR-6506-5p, hsa-miR-302b-5p, hsa-miR-7106-3p, hsa-miR-4314, hsa-miR-326, hsa-miR-4646-5p, hsa-miR-518c-5p, hsa-miR-6845-3p, hsa-miR-3191-5p, hsa-miR-204-3p

microRNA set: F9
